# eugenol

Organism: Homo sapiens
Source: DSigDB
Evidence: PubChem bioassay activity

Targets (1):
- ALDH1A1 (aldehyde dehydrogenase 1 family member A1): Potency 14.1254 uM
